microRNA set: negative regulation of bile acid biosynthetic process (GO:0070858)
Species: Mus musculus
Database: miEAA, GO Annotations mature

microRNAs (1):
mmu-miR-33-5p
